Transcription factor: h (hairy)
Species: Drosophila melanogaster
Database: TFLink, small- and large-scale evidence

Targets (5):
run, egh, stg, prd, ac
